GO term: transcription corepressor binding
Species: Rattus norvegicus
Database: Gene Ontology annotations
Description: Binding to a transcription corepressor, a protein involved in negative regulation of transcription via protein-protein interactions with transcription factors and other proteins that negatively regulate transcription. Transcription corepressors do not bind DNA directly, but rather mediate protein-protein interactions between repressing transcription factors and the basal transcription machinery.
Identifier: GO:0001222
Parent terms: is a transcription coregulator binding
Aspect: molecular function
Evidence codes: IBA biological aspect of ancestor; IEA electronic annotation; IPI physical interaction; ISO sequence orthology; ISS sequence or structural similarity

Genes annotated directly (14):
- Per2 (period circadian regulator 2): enables, IBA; ISO
- Per3 (period circadian regulator 3): enables, IBA
- Hdac3 (histone deacetylase 3): enables, IPI with Ncor1 PMID:17079677; ISO
- Nr1d1 (nuclear receptor subfamily 1, group D, member 1): enables, ISS; ISO
- Hnf4a (hepatocyte nuclear factor 4, alpha): enables, IPI with RGD:1321111 PMID:12205093
- Fam89b (family with sequence similarity 89, member B): enables, IBA; IEA; ISO
- Zbtb7a (zinc finger and BTB domain containing 7A): enables, ISS; ISO
- Cdc5l (cell division cycle 5-like): enables, IPI with Ywhab PMID:20629186
- Atxn3 (ataxin 3): enables, IPI with Ncor1 PMID:17079677
- Per1 (period circadian regulator 1): enables, IBA
- Pclo (piccolo (presynaptic cytomatrix protein)): enables, IPI with Ctbp1 PMID:25652077; IEA
- Bsn (bassoon (presynaptic cytomatrix protein)): enables, IPI with Ctbp1 PMID:25652077; IEA
- Cdc37 (cell division cycle 37, HSP90 cochaperone): enables, IPI with Rb1 PMID:8945638
- Hes1 (hes family bHLH transcription factor 1): enables, IPI with UniProtKB:Q04724 PMID:8687460

Genes annotated directly: enables, ISO (31):
Lef1, Usp11, Wiz, Stat4, Nek6, Ctbp2, Hdac2, Eno1, Stat1, Ctnnb1, Tp73, Zfp568, Hdac6, Phf1, Suz12, Mtf2, Runx1, Hif1a, Zfp84, Hdac1, Six3, Rora, Eloc, Ehmt2, Elob,
Zfp644, Ets1, Ctbp1, Esr1, Thap7, Trappc2

Genes annotated directly: enables, IEA; ISO (16):
- Bcl6 (BCL6, transcription repressor)
- Cnot2 (CCR4-NOT transcription complex, subunit 2)
- Eed (embryonic ectoderm development)
- Ehmt1 (euchromatic histone lysine methyltransferase 1)
- Ezh2 (enhancer of zeste 2 polycomb repressive complex 2 subunit)
- Hdac5 (histone deacetylase 5)
- Hdgf (heparin binding growth factor)
- Lcor (ligand dependent nuclear receptor corepressor)
- Pbx1 (PBX homeobox 1)
- Phf12 (PHD finger protein 12)
- Runx3 (RUNX family transcription factor 3)
- Smad3 (SMAD family member 3)
- Smad4 (SMAD family member 4)
- Stk36 (serine/threonine kinase 36)
- Tcf7l2 (transcription factor 7 like 2)
- Zbtb16 (zinc finger and BTB domain containing 16)
